Ptpru
Mus musculus, miEAA, miRTarBase mature

microRNAs (3):
mmu-let-7b-5p, mmu-miR-223-3p, mmu-miR-34b-5p
